Organism: Homo sapiens
Source: Probes & Drugs

Targets (4):
- FGF1 (fibroblast growth factor 1): biochemical pActivity 8.1
- FGF2 (fibroblast growth factor 2): biochemical pActivity 6.41
- HPSE (heparanase): inhibitor; biochemical pActivity 8.21; cellular pActivity 6.91
- S: biochemical pActivity 5.04

Compound: pixatimod
